ZNF250 human tf ARCHS4 coexpression
Homo sapiens, Enrichr library ARCHS4 TFs Coexp

Set type: genes whose expression correlates most with the named gene across public RNA-seq samples
Resource: http://amp.pharm.mssm.edu/archs4

Genes (299):
AC005176.2, AC008072.1, AC012454.4, AC016582.2, AC016712.1, AC024560.3, AC073065.3, AC111200.2, AC131263.1, AC156455.2, ACVR2A, ADAMTSL3, ADGRD2, AGBL4, AIRE, AKR1B15, AL049794.1, AL365202.1, ALG10B, AMN1, ANKRD12, ANKRD20A19P, ANKRD36B, ANKRD62, ANKS3,
AP006285.1, AP006285.2, AP4S1, ARHGAP28, ARL17B, ASB18, ASB3, ASB4, ASPA, ASPN, ATAT1, C18orf32, C1orf167, C2orf68, C2orf81, C2orf92, C4orf36, CA5A, CARD14, CARF, CARM1LP, CBX5, CCDC122, CCDC30, CCDC90B,
CCNB3P1, CD200, CEACAM22P, CFAP69, CFAP97D1, CHRM5, CHRNA7, COX18, CRMP1, CRYBB2P1, CTC-360J11.4, CTD-2266L18.1, CTD-2521M24.4, CTD-2554C21.2, CYB5R5, CYP46A1, DAAM1, DDX25, DELEC1, DISP2, DNM1P51, DPYSL2, DPYSL5, DYNAP, EFCAB3,
EFCAB5, EFCAB6, ELAVL4, ETNK1, F2RL3, FAM221A, FAM228B, FAM76A, FAM9B, FBXO48, FER1L5, FGF13, FNBP1L, FOXL2NB, FXYD6, GALR1, GLIPR1L2, GPR137C, GSTA4, GSTO2, GTF2IP7, GTF2IRD2, GYG2P1, HCAR1, HTR3B,
IGFL4, IGHVII-28-2, INA, INTS6, IZUMO2, JAKMIP2, KB-1980E6.2, KCNG4, KCNV1, KIF6, KIR3DX1, KLKP1, LCLAT1, LCN15, LCOR, LETM2, LHFPL5, LIN7C, LINC02210, LRRC36, LRRC49, MAP1B, MARCHF6, MAS1, MCF2L2,
MDM4, MED17, METTL6, MLLT11, MPPED2, MRPL42, MYCBPAP, NDE1P2, NIM1K, NKX3-2, NOTO, NPAP1, NPFFR1, NREP, NUGGC, NXNL2, NYAP2, ODF2L, OLA1P3, OR7D2, ORC4, OSTCP8, PAAF1, PABPC1P11, PAFAH1B3,
PAK5, PCDHA4, PCDHA9, PCDHB1, PCDHB13, PCDHGA6, PCDHGA8, PDCD6IPP2, PDE4C, PDZD7, PGBD4, PKD1L2, PLA2G2C, PPIEL, PPIP5K2, PPP5D1P, PRR19, PSPHP1, PTBP2, PTCHD1, RBM4B, RIC3, RNFT2, RO60, RP1-217P22.2,
RP1-76C18.1, RP11-1016B18.1, RP11-111M22.2, RP11-15G8.1, RP11-181D18.4, RP11-266L9.1, RP11-286N22.8, RP11-2I17.1, RP11-307A17.2, RP11-386I23.1, RP11-397G17.1, RP11-453N18.1, RP11-455G16.1, RP11-484L7.2, RP11-490K7.4, RP11-515E23.1, RP11-551L14.4, RP11-566K19.12, RP11-570L14.1, RP11-586D19.1, RP11-60E8.4, RP11-617J18.1, RP11-646I6.3, RP11-730A19.5, RP11-749H20.3,
RP11-74M13.4, RP11-77H9.1, RP11-805L22.2, RP11-809N15.3, RP3-363L9.1, RP3-405J10.2, RP4-635E18.9, RP5-1000K24.2, RP5-1198O20.5, RPAIN, RPGRIP1L, RPS4XP5, RUFY2, SANBR, SH2D6, SIGLEC8, SKA2, SLC1A6, SLC30A2, SLFN12L, SOX11, SOX4, SPATA6L, SRGAP1, SSBP2,
STMN1, SVOP, SYN3, TAF1L, TANGO6, TAS2R31, TAS2R4, TCAF2, TCEANC2, TLCD2, TM2D3, TMC2, TMEM105, TMEM116, TMEM138, TMEM169, TMEM213, TPH2, TPTE2P2, TRAPPC2, TRMT10B, TRMT9B, TSPAN10, TTC3, TUBA1A,
UBE2Q2P2, UQCRHL, VDAC2P1, VENTXP4, WSB1, YWHAQP5, YWHAQP6, ZBTB8B, ZC2HC1A, ZDHHC15, ZFR2, ZNF233, ZNF264, ZNF273, ZNF283, ZNF285, ZNF286B, ZNF333, ZNF382, ZNF396, ZNF397, ZNF43, ZNF431, ZNF506, ZNF527,
ZNF529, ZNF556, ZNF557, ZNF583, ZNF624, ZNF626, ZNF665, ZNF667, ZNF674, ZNF677, ZNF713, ZNF714, ZNF716, ZNF766, ZNF774, ZNF791, ZNF793, ZNF8, ZNF814, ZNF835, ZNF891, ZNF969P, ZNF99, ZNHIT3
